beta-2 adrenergic receptor binding
Gallus gallus, Gene Ontology annotations

Binding to a beta-2 adrenergic receptor.

Identifier: GO:0031698
Parent terms: is a adrenergic receptor binding
Aspect: molecular function
Evidence codes: IBA biological aspect of ancestor; IEA electronic annotation

Genes annotated directly (3):
- SLC9A3R1 (SLC9A3 regulator 1): enables, IEA
- AKAP5 (A-kinase anchoring protein 5): enables, IBA
- NEDD4 (NEDD4 E3 ubiquitin protein ligase): enables, IEA
